# mmu-miR-369-3p

Organism: Mus musculus
Source: Enrichr library miRTarBase 2017
Set type: experimentally supported targets of a microRNA
Resource: http://mirtarbase.mbc.nctu.edu.tw/

Genes (70):
- Sumf2 (sulfatase modifying factor 2)
- Elovl5 (ELOVL fatty acid elongase 5)
- Sfxn4 (sideroflexin 4)
- Pou4f2 (POU domain, class 4, transcription factor 2)
- Ints6 (integrator complex subunit 6)
- Lrrc71 (leucine rich repeat containing 71)
- Map2 (microtubule-associated protein 2)
- Syp (synaptophysin)
- Mgat3 (mannoside acetylglucosaminyltransferase 3)
- ZNF565
- Tcf21 (transcription factor 21)
- Ca5b (carbonic anhydrase 5B)
- Pacc1 (proton activated chloride channel 1)
- Plxnc1 (plexin C1)
- Sec61b (SEC61 translocon subunit beta)
- Dimt1 (DIM1 rRNA methyltransferase and ribosome maturation factor)
- Gfra2 (glial cell line derived neurotrophic factor family receptor alpha 2)
- Jmjd4 (jumonji domain containing 4)
- Hoxa11 (homeobox A11)
- Rassf5 (Ras association (RalGDS/AF-6) domain family member 5)
- Ceacam1 (CEA cell adhesion molecule 1)
- Trim2 (tripartite motif-containing 2)
- Ccdc169 (coiled-coil domain containing 169)
- Pde4dip (phosphodiesterase 4D interacting protein (myomegalin))
- Lrrtm2 (leucine rich repeat transmembrane neuronal 2)
- Ppp6r1 (protein phosphatase 6, regulatory subunit 1)
- Atp2b2 (ATPase, Ca++ transporting, plasma membrane 2)
- Actr10 (ARP10 actin-related protein 10)
- Xpo7 (exportin 7)
- H1f3 (H1.3 linker histone, cluster member)
- Hao1 (hydroxyacid oxidase 1, liver)
- Sec23ip (Sec23 interacting protein)
- Nck2 (non-catalytic region of tyrosine kinase adaptor protein 2)
- Nadsyn1 (NAD synthetase 1)
- Cradd (CASP2 and RIPK1 domain containing adaptor with death domain)
- Slc35d2 (solute carrier family 35, member D2)
- Tbx4 (T-box 4)
- Prrx1 (paired related homeobox 1)
- Ptprr (protein tyrosine phosphatase receptor type R)
- ZNF248
- Tead3 (TEA domain family member 3)
- Osbp2 (oxysterol binding protein 2)
- Zer1 (zyg-11 related, cell cycle regulator)
- Gmeb1 (glucocorticoid modulatory element binding protein 1)
- Tmem161b (transmembrane protein 161B)
- ZNF3
- Ap3m1 (adaptor-related protein complex 3, mu 1 subunit)
- Pten (phosphatase and tensin homolog)
- Gpc6 (glypican 6)
- Wnt11 (WNT family member 11)
- Ikzf5 (IKAROS family zinc finger 5)
- St3gal2 (ST3 beta-galactoside alpha-2,3-sialyltransferase 2)
- Wnt3 (WNT family member 3)
- Plaur (plasminogen activator, urokinase receptor)
- Zfp322a (zinc finger protein 322A)
- Fzd5 (frizzled class receptor 5)
- C1ORF74
- Tet2 (tet methylcytosine dioxygenase 2)
- Hexim1 (hexamethylene bis-acetamide inducible 1)
- Mex3a (mex3 RNA binding family member A)
- Npr3 (natriuretic peptide receptor 3)
- Pkib (protein kinase inhibitor beta, cAMP dependent, testis specific)
- Man1a2 (mannosidase, alpha, class 1A, member 2)
- Nkx2-2 (NK2 homeobox 2)
- Marchf5 (membrane associated ring-CH-type finger 5)
- Rpp14 (ribonuclease P 14 subunit)
- Csmd1 (CUB and Sushi multiple domains 1)
- Ttll7 (tubulin tyrosine ligase-like family, member 7)
- Zfp1 (zinc finger protein 1)
- Slc25a5 (solute carrier family 25 (mitochondrial carrier, adenine nucleotide translocator), member 5)
